Gene list: Acetaminophen glucuronide
Species: Homo sapiens
Database: Harmonizome dataset HMDB Metabolites of Enzymes
Link: http://www.hmdb.ca/metabolites/HMDB10316
Set type: metabolite
Association: protein-metabolite associations by manual literature curation
Measurement: association by literature curation

Genes (7):
GUSB UGT1A1 UGT1A4 UGT1A6 UGT1A9 UGT2B4 UGT2B7
